Disease: Neoplasm of uncertain or unknown behavior of ovary
Species: Homo sapiens
Database: DisGeNET, all sources
UMLS: C0496920
Class: Neoplastic Process

Score 0.3 or more (29):
AKT1 AKT2 ATR BRCA1 BRAF BRCA2 CCNE1 CTNNB1 ERBB2 ERCC4 ERCC6 ESR1 MSH6 KRAS MLH1 MSH2 OPCML PIK3CA PIK3R1 PMS1 PMS2 MAP2K1 PTEN SMARCA4 STK11
TP53 RRAS2 CDK12 RNF43
